condensed nuclear chromosome kinetochore
Homo sapiens, Harmonizome dataset COMPARTMENTS Text-mining Protein Localization Evidence Scores

A multisubunit complex that is located at the centromeric region of a condensed chromosome in the nucleus and provides an attachment point for the spindle microtubules. (Gene Ontology, GO_0000778)

Set type: cellular component
Association: protein-cellular component associations from automated text-mining of biomedical literature
Measurement: association by text-mining

Genes (18):
BCAS2, SKA3, SKA1, NUFIP1, SKA2, AURKB, KNL1, CKAP5, APTX, PPP1R7, MIS12, NUF2, NDC80, CENPS, CENPC, LRPAP1, INCENP, BUB1B
